Organism: Homo sapiens
Source: LncTarD

Negatively regulated targets (1):
- miR-502-3p: Gastric cancer, sponge, NRAS/MEK1/ERK1/2 signaling pathway(+); PMID 32712234

Regulator (lncRNA or gene): DLST (dihydrolipoamide S-succinyltransferase)
